Organism: Caenorhabditis elegans
Source: WormBase phenotype annotations

Genes whose perturbation gives this phenotype (36):
- alg-1 (Protein argonaute-1): (allele) WB:WBVar00249535
- egl-13 (HMG box domain-containing protein;Transcription factor egl-13): (allele) WB:WBVar00089530
- egl-15 (Myoblast growth factor receptor egl-15;receptor protein-tyrosine kinase): (allele) WB:WBVar00089531; (allele) WB:WBVar00090177; (allele) WB:WBVar00317404; 1 more
- egl-17 (uncharacterized protein): (allele) WB:WBVar00143911
- egl-19 (Voltage-dependent L-type calcium channel subunit alpha): (allele) WBPaper00004071
- egl-2 (Potassium voltage-gated channel protein eag): (allele) WB:WBVar00089679
- egl-20 (Protein Wnt): (allele) WB:WBVar00089611
- egl-23 (Potassium channel domain-containing protein): (allele) WB:WBVar00089621
- egl-24: (allele) WB:WBVar00089603
- egl-27 (Egg-laying defective protein 27;GATA-type domain-containing protein): (allele) WBPaper00000635
- egl-3 (Neuroendocrine convertase 2): (allele) WB:WBVar00089286
- egl-30 (Guanine nucleotide-binding protein subunit alpha): (allele) WB:WBVar00089674; (allele) WB:WBVar00089697
- egl-31: (allele) WB:WBVar00089519
- egl-32: (allele) WB:WBVar00089289
- egl-33: (allele) WB:WBVar00089287
- egl-34: (allele) WBPaper00000635
- egl-36 (Potassium voltage-gated channel protein egl-36): (allele) WB:WBVar00089711
- egl-38 (Paired box protein 5 homolog): (allele) WB:WBVar00089608
- egl-42: (allele) WB:WBVar00089871
- egl-45 (Eukaryotic translation initiation factor 3 subunit A): (allele) WB:WBVar00089875
- egl-46 (Transcription factor egl-46): (allele) WB:WBVar00089969
- egl-47 (putative G-protein coupled receptor egl-47): (allele) WB:WBVar00089946
- egl-7: (allele) WB:WBVar00089605
- egl-8 (1-phosphatidylinositol 4,5-bisphosphate phosphodiesterase;1-phosphatidylinositol 4,5-bisphosphate phosphodiesterase beta egl-8;Phosphoinositide phospholipase C): (allele) WBPaper00000635
- kin-2 (cAMP-dependent protein kinase regulatory subunit): (RNAi) WBPaper00027739
- let-60 (Ras protein let-60): (allele) WBPaper00002811
- paqr-2 (Adiponectin receptor protein): (allele) WB:WBVar00089604
- sel-10 (F-box/WD repeat-containing protein sel-10): (allele) WB:WBVar00089942
- snx-1 (PX domain-containing protein): (allele) WB:WBVar00249873
- sqv-1 (UDP-glucuronate decarboxylase): (allele) WBPaper00003405
- sqv-2 (Beta-1,3-galactosyltransferase sqv-2): (allele) WBPaper00003405
- sqv-3 (Xylosylprotein 4-beta-galactosyltransferase): (allele) WBPaper00003405
- sqv-4 (UDP-glucose 6-dehydrogenase): (allele) WBPaper00003405
- sqv-6 (Xylosyltransferase sqv-6;protein xylosyltransferase): (allele) WBPaper00003405
- sqv-7 (UDP-sugar transporter sqv-7): (allele) WBPaper00003405
- sqv-8 (Galactosylgalactosylxylosylprotein 3-beta-glucuronosyltransferase sqv-8): (allele) WBPaper00003405

Further genes annotated to more specific terms (59):
- adr-1 (A-to-I RNA editing regulator adr-1)
- C08C3.7 (ncRNA)
- cbp-1 (Protein cbp-1)
- cdr-1 (CaDmium Responsive)
- daf-1 (Cell surface receptor daf-1)
- daf-4 (Cell surface receptor daf-4;Serine/threonine-protein kinase receptor;receptor protein serine/threonine kinase)
- daf-7 (Dauer larva development regulatory growth factor daf-7)
- daf-8 (Smad protein daf-8)
- egl-1 (Programmed cell death activator egl-1)
- egl-10 (Regulator of G-protein signaling egl-10)
- egl-11
- egl-12
- egl-14
- egl-18 (Putative transcription factor egl-18)
- egl-21 (Carboxypeptidase E)
- egl-26 (Egg-laying defective protein 26)
- egl-28
- egl-35
- egl-37
- egl-4 (cGMP-dependent protein kinase;cGMP-dependent protein kinase egl-4)
- egl-40
- egl-43 (Zinc finger protein egl-43)
- egl-44 (TEA domain-containing protein;Transcription enhancer factor-like protein egl-44)
- egl-5 (Homeobox protein egl-5)
- egl-6 (G-protein coupled receptors family 1 profile domain-containing protein)
- egl-9 (Hypoxia-inducible factor prolyl hydroxylase)
- F55A8.7
- fcd-2 (FANCD2)
- flr-5
- ftt-2 (14-3-3 domain-containing protein;14-3-3-like protein 2)
- gpla-1 (Bursicon)
- her-1 (Protein her-1)
- hsf-1 (Heat shock transcription factor hsf-1)
- ife-4 (Eukaryotic translation initiation factor 4E-4)
- jun-1 (BZIP domain-containing protein;Transcription factor jun-1)
- kin-4 (non-specific serine/threonine protein kinase)
- lin-29 (C2H2-type domain-containing protein;Zinc finger transcription factor lin-29)
- lin-7 (Protein lin-7 homolog)
- mtm-3 (Phosphatidylinositol-3,5-bisphosphate 3-phosphatase MTMR3)
- ned-8 (Ubiquitin-like protein NEDD8)
- nmgp-1 (Neuronal Membrane GlycoProtein)
- numr-1 (PB1 domain-containing protein)
- ost-1 (Kazal-like domain-containing protein;SPARC)
- pnc-1 (nicotinamidase)
- sbp-1 (Processed sterol regulatory element binding protein sbp-1)
- sdc-1 (C2H2-type domain-containing protein;Zinc finger protein sdc-1)
- sel-12 (Presenilin sel-12)
- shc-1 (SHC-transforming protein homolog 1)
- syd-2 (Liprin-alpha)
- ubc-12 (NEDD8-conjugating enzyme ubc-12)
- ula-1 (NEDD8-activating enzyme E1 regulatory subunit)
- unc-16 (JNK-interacting protein)
- unc-31 (Calcium-dependent secretion activator)
- unc-53 (Adapter protein unc-53;Calponin-homology (CH) domain-containing protein)
- unc-54 (Myosin-4)
- unc-59 (Septin)
- unc-85 (putative histone chaperone asf-1)
- unc-86 (Transcription factor unc-86)
- utx-1 (JmjC domain-containing protein)

Phenotype: bloated
Worms appears turgid or swollen as a result of an excess number of eggs being retained in the uterus.
Identifier: WBPhenotype:0000862
Parent terms: is a egg retention
Child terms with annotated genes: bag of worms (66); transient bloating (24)
